PMC8012701 F2
Homo sapiens, Enrichr library PFOCR Pathways 2023

Study: PMC8012701
Set type: genes read from a pathway figure of a published paper
Resource: https://pfocr.wikipathways.org/

Genes (9):
ACSM3 ACSS2 HMGCR LBR MSMO1 MYLIP SCD SREBF2 TM7SF2
